Organism: Rattus norvegicus
Source: Rat Genome Database disease ontology annotations
Further genes annotated only to more specific terms: 1466
Evidence codes: IDA direct assay; IEP expression pattern; IMP mutant phenotype; ISO sequence orthology

Genes annotated directly (102):
- Acta2 (actin alpha 2, smooth muscle): ISO from CTD PMID:31697999
- Adam10 (ADAM metallopeptidase domain 10): ISO from CTD PMID:32715474
- Adcy5 (adenylate cyclase 5): ISO from CTD PMID:25193472
- Adra2a (adrenoceptor alpha 2A): ISO from CTD PMID:20083574
- Adra2c (adrenoceptor alpha 2C): ISO from CTD PMID:20083574
- Adrb2 (adrenoceptor beta 2): ISO from CTD PMID:25193472
- Ager (advanced glycosylation end product-specific receptor): IDA PMID:12874465
- Agt (angiotensinogen): IDA PMID:21367774; ISO from CTD PMID:12414515
- Agtr1a (angiotensin II receptor, type 1a): IMP PMID:21367774; ISO from CTD PMID:9596920
- Agtr2 (angiotensin II receptor, type 2): IMP PMID:22184331; ISO PMID:18327089
- Akt1 (AKT serine/threonine kinase 1): ISO from CTD PMID:24448315
- Alb (albumin): ISO from CTD PMID:24309158
- Angpt1 (angiopoietin 1): ISO from CTD PMID:18480750
- Apln (apelin): ISO from CTD PMID:30634441
- Apoe (apolipoprotein E): ISO from CTD PMID:32081687
- Asip (agouti signaling protein): ISO from CTD PMID:37769864
- Atm (ATM serine/threonine kinase): ISO from CTD PMID:24358288
- Atp6ap2 (ATPase H+ transporting accessory protein 2): ISO from CTD PMID:21795644
- Bach1 (BACH transcriptional regulator 1): ISO from CTD PMID:38573338
- Bdkrb1 (bradykinin receptor B1): IMP PMID:15253105
- Bmp10 (bone morphogenetic protein 10): ISO from CTD PMID:31712309
- Ca9 (carbonic anhydrase 9): ISO PMID:18483361
- Calr (calreticulin): disease progression, IEP PMID:18563736
- Ccl11 (C-C motif chemokine ligand 11): IEP PMID:20832583
- Ccn2 (cellular communication network factor 2): IMP PMID:18790236
- Ccnd2 (cyclin D2): ISO from CTD PMID:16306446
- Cd40lg (CD40 ligand): treatment, ISO PMID:17823201
- Cdh1 (cadherin 1): ISO from CTD PMID:31697999
- Cdkn1b (cyclin-dependent kinase inhibitor 1B): IEP PMID:16137007
- Cebpb (CCAAT/enhancer binding protein beta): ISO from CTD PMID:29266779
- Chrna1 (cholinergic receptor nicotinic alpha 1 subunit): ISO from CTD PMID:19690163
- Col18a1 (collagen type XVIII alpha 1 chain): IEP PMID:11592600
- Col1a1 (collagen type I alpha 1 chain): ISO from CTD PMID:20388698
- Col1a2 (collagen type I alpha 2 chain): ISO from CTD PMID:20388698
- Col3a1 (collagen type III alpha 1 chain): ISO from CTD PMID:20388698
- Csf3 (colony stimulating factor 3): ISO from CTD PMID:18785976
- Ctnnb1 (catenin beta 1): ISO from CTD PMID:29394407
- Cyp11b2 (cytochrome P450, family 11, subfamily b, polypeptide 2): IEP PMID:16938653
- Cyp19a1 (cytochrome P450, family 19, subfamily a, polypeptide 1): ISO from CTD PMID:22028442
- Dcn (decorin): IEP PMID:16005714; ISO from CTD PMID:16005714
- Dkk3 (dickkopf WNT signaling pathway inhibitor 3): ISO from CTD PMID:40262053
- Fech (ferrochelatase): ISO from CTD PMID:10464147
- Gata1 (GATA binding protein 1): ISO PMID:15665119
- Gpx4 (glutathione peroxidase 4): ISO from CTD PMID:26042203
- Hdac3 (histone deacetylase 3): IEP PMID:24636283
- Hdac4 (histone deacetylase 4): IEP PMID:24636283
- Hmox1 (heme oxygenase 1): ISO from CTD PMID:18784349
- Icam1 (intercellular adhesion molecule 1): IEP PMID:22844569
- Il13 (interleukin 13): treatment, IEP PMID:12947342
- Il1b (interleukin 1 beta): ISO from CTD PMID:25388157
- Il1rn (interleukin 1 receptor antagonist): ISO from CTD PMID:7637259
- Il4 (interleukin 4): ISO PMID:10486156; ISO from CTD PMID:24286936
- Klf5 (KLF transcription factor 5): severity, ISO PMID:15098654
- Klk1 (kallikrein 1): ISO from CTD PMID:18227104
- Lepr (leptin receptor): ISO from CTD PMID:20567778
- Lgals3 (galectin 3): ISO from CTD PMID:27870162
- Lipa (lipase A, lysosomal acid type): ISO from CTD PMID:35679793
- Lum (lumican): IEP PMID:12645630; IEP PMID:1385211
- Map2k7 (mitogen activated protein kinase kinase 7): ISO from CTD PMID:21284947
- Mir133a1 (microRNA 133a-1): ISO from CTD PMID:19893015
- Mir155 (microRNA 155): ISO PMID:28947593
- Mir21 (microRNA 21): ISO from CTD PMID:23469132
- Mir217 (microRNA 217): ISO from CTD PMID:26891083
- Mir30d (microRNA 30d): ISO from CTD PMID:31697999
- Mir30e (microRNA 30e): ISO from CTD PMID:31697999
- Mirlet7f2 (microRNA let-7f-2): ISO from CTD PMID:31570982
- Mmp2 (matrix metallopeptidase 2): IEP PMID:20108118
- Mmp9 (matrix metallopeptidase 9): IEP PMID:20108118
- Notch2 (notch receptor 2): ISO from CTD PMID:32715474
- Npr1 (natriuretic peptide receptor 1): ISO from CTD PMID:20881240
- Parp1 (poly (ADP-ribose) polymerase 1): ISO PMID:21613422
- Pdgfb (platelet derived growth factor subunit B): ISO PMID:11780721; ISO PMID:17195235; ISO from CTD PMID:22004089; 1 more
- Pdgfd (platelet derived growth factor D): ISO from CTD PMID:25280005
- Phb1 (prohibitin 1): ISO PMID:17043753
- Phkg2 (phosphorylase kinase catalytic subunit gamma 2): ISO PMID:9384616
- Phox2a (paired-like homeobox 2a): ISO PMID:11600883
- Pik3cg (phosphatidylinositol-4,5-bisphosphate 3-kinase, catalytic subunit gamma): IMP PMID:21866628; ISO from CTD PMID:12963636
- Pparg (peroxisome proliferator-activated receptor gamma): IMP PMID:18360056; ISO PMID:18511847
- Ptgs2 (prostaglandin-endoperoxide synthase 2): IMP PMID:18462380; ISO from CTD PMID:11872629
- Ren (renin): ISO from CTD PMID:12414515
- Rhoa (ras homolog family member A): IEP PMID:17184496
- S1pr2 (sphingosine-1-phosphate receptor 2): ISO from CTD PMID:37169277
- Sfrp1 (secreted frizzled-related protein 1): ISO from CTD PMID:30377735
- Sirt1 (sirtuin 1): ISO from CTD PMID:20651248
- Sirt6 (sirtuin 6): ISO from CTD PMID:35798905
- Slc27a2 (solute carrier family 27 member 2): ISO from CTD PMID:28871336
- Socs3 (suppressor of cytokine signaling 3): IEP PMID:16012948
- Sod2 (superoxide dismutase 2): ISO from CTD PMID:19293248
- Sod3 (superoxide dismutase 3): ISO PMID:11880297
- Sphk1 (sphingosine kinase 1): ISO from CTD PMID:19657322
- Spp1 (secreted phosphoprotein 1): ISO PMID:15123578
- Stat3 (signal transducer and activator of transcription 3): ISO from CTD PMID:24448315
- Stat6 (signal transducer and activator of transcription 6): ISO PMID:10486156
- Tac1 (tachykinin, precursor 1): ISO from CTD PMID:28647476
- Tgfb1 (transforming growth factor, beta 1): IMP PMID:26923362; ISO from CTD PMID:10469268; ISO PMID:2054795; 1 more
- Thbs1 (thrombospondin 1): ISO from CTD PMID:16005714
- Thg1l (tRNA-histidine guanylyltransferase 1-like): ISO from CTD PMID:21784897
- Tlr4 (toll-like receptor 4): ISO from CTD PMID:27585667
- Tnf (tumor necrosis factor): ISO from CTD PMID:18034274
- Tph1 (tryptophan hydroxylase 1): ISO PMID:21518801
- Trpc6 (transient receptor potential cation channel, subfamily C, member 6): ISO from CTD PMID:39226116
- Vim (vimentin): ISO from CTD PMID:28450285

Disease: Fibrosis
Any pathological condition where fibrous connective tissue invades any organ, usually as a consequence of inflammation or other injury.
Identifier: DOID:9000784
Synonyms: fibroses
Parent terms: is a Pathologic Processes
Child terms with annotated genes: renal fibrosis (178); congenital fibrosis of the extraocular muscles (13); pulmonary fibrosis (258); liver cirrhosis (1183); Peritoneal Fibrosis (18); Cardiac Fibrosis (66); Cicatrix (59); Dermal Fibrosis (3); Retroperitoneal Fibrosis (1); Cholangiofibrosis (5); Nephrogenic Fibrosing Dermopathy (5); FINCA Syndrome (1); Subretinal Fibrosis (2)
